# decreased circulating triiodothyronine level

Organism: Rattus norvegicus
Source: Rat Genome Database, Mammalian Phenotype annotations

reduced amount of a thyroid hormone present in the blood that regulates growth and development, controls some metabolic processes and body temperature, and negatively regulates secretion of thyrotropin by the pituitary gland

Genes whose perturbation gives this phenotype (1):
- Tshr (thyroid stimulating hormone receptor): PMID:29507327

Identifier: MP:0005479
Synonyms: decreased circulating level of T3; decreased circulating level of triiodothyronine; reduced circulating triiodothyronine level
Parent terms: is a decreased circulating levels of thyroid hormone; is a decreased triiodothyronine level; is a abnormal circulating triiodothyronine level
